Organism: Mus musculus
Source: Enrichr library MGI Mammalian Phenotype Level 4 2024
Set type: genes associated with a phenotype
Resource: http://www.informatics.jax.org/

Genes (293):
Acp2, Actr8, Ago2, Aldh3a2, Anapc7, Ank1, Arhgap21, Arid3a, Arid4a, Atn1, Atp11c, Atp8a1, Atp8b1, B4galt1, Bmp4, Bmp7, Bnip2, Bnip3l, Bscl2, Bub1b, C9orf72, Cblif, Ccnt1, Cd59a, Cdk12,
Cdk5rap2, Cdk6, Chd2, Chrna5, Ciao2a, Ciapin1, Cibar1, Cldn12, Cog6, Col4a1, Col4a2, Col4a5, Commd9, Crabp2, Csnk1g3, Ctsa, Cuedc1, Dbnl, Dcaf11, Ddah1, Ddrgk1, Deup1, Dhfr, Dhx40, Dlgap4,
Dmgdh, Dnajc11, Dnase2a, Dpy19l3, Duoxa2, Dusp16, E2f4, Edc4, Eipr1, Elk4, Emcn, Emg1, Eml1, Enam, Epb42, Epor, Ercc2, Ercc5, Esyt3, Etv6, Exoc6, Ezh1, Trf, Fabp7, Fam53b,
Fancd2, Fbxo11, Fbxo7, Fech, Fermt3, Fgfrl1, Foxo1, Foxo3, Foxp3, G6pdx, Gata1, Gba1, Ggct, Gigyf2, Gimap8, Gmds, Gna11, Gnao1, Golga5, Gpi1, Gpr22, Gsdma, Gse1, GULOP, Hbb,
Hcfc1, Hddc2, Hint1, Hk1, Hmox1, Hoxb4, Hprt1, Hsd17b1, Hyal2, Id1, Ifng, Ikzf1, Il10, Il1a, Il2ra, Inhbb, Irag1, Ireb2, Irf2bp2, Irf8, Irgm1, Itga2b, Itgb3, Jak2, Kcnb2,
Kcne2, Kcnn4, Kctd1, Kctd9, Kit, Kitl, Klf1, Klf13, Klf3, Klhl18, Kmt2a, Kmt2e, Knstrn, Lama4, Ldha, Lgmn, Lmo2, Lrrcc1, Lsm14a, Lyn, Mdm2, Med10, Hgf, Mettl16, Mfsd2b,
Mir144, MIR146A, Mir451a, Mki67, Mmaa, Mocos, Morc3, Mpl, Mrps18c, Msi2, Msn, Mta3, Mttp, Mtus1, Myb, Myo1c, Mysm1, Naaa, Nae1, Ncor1, Ndufs3, Ndufv1, Nfe2l2, Nfkb1, Nherf2,
Nlrp3, Nmnat3, Npepps, Nsun5, Ogdh, Osm, Osmr, Ovol1, Pank3, Pcdhb15, Pfdn1, Pgc, Pgm3, Phf8, Picalm, Pik3c2a, Pklr, Plcd1, Polg, Ppia, Ppp1r15b, Prf1, Prkab1, Prkag1, Pkd1,
Prkdc, Prkg1, Prmt7, Prom2, Prpf40a, Ptchd1, Ptpn18, Ptpn2, Rab27a, Rab2a, Ranbp10, Rapgef2, Rasa3, Rassf2, Rb1, Rhbdl2, Rhpn1, Rln3, Rnf168, Rnf24, Rpa1, Rpl27a, Rps19, Rreb1, Runx1,
Samd1, Senp1, Sf3b1, Sgpl1, Shank2, Sik3, Sin3b, Sipa1, Skida1, Slc11a2, Slc19a2, Slc20a1, Slc28a1, Slc29a1, Slc29a3, Slc38a10, Slc4a1, Rft1, Slc6a6, Slc7a1, Smc5, Smoc1, Snrnp40, Snx27, Sod1,
Spi1, Spink2, Spta1, Sptb, Stx11, Syn3, Synpo2, Tet2, Tfr2, Tgm2, Thap11, THUMPD3-AS1, Tiparp, Tmcc2, Tmem248, Tmem97, Tmod2, Tmod3, Tmprss6, Tnip1, Tnks, Tnrc6a, Topors, Tpi1, Tpo,
Trank1, Trappc2l, Trip13, Trp53, Tspan33, Tspo2, Tusc2, Twsg1, Ube2i, Usp1, Vkorc1l1, Wdr59, Xpo7, Yipf5, Zc3h11a, Zfp28, Zfp36l2, ZNF234

Gene list: Decreased Erythrocyte Cell Number MP:0002875
